Organism: Homo sapiens
Source: Harmonizome dataset Kinase Library Serine Threonine Kinome Atlas
Set type: kinase
Association: substrate-kinase associations from high-thorughput phosphoproteomics data
Measurement: protein phosphorylation by PSPA

Genes (100):
TARDBP TUBB6 TUBB3 KCNJ1 TUBB4B TUBB4A LMO7 MARCHF7 UTP15 SMARCD3 MC4R TUBB8 SNTB2 TRAT1 ZNF407 WDR24 SLC49A4 TOPORS PALS1 WIZ LUZP1 CEP55 FOXJ3 CPSF7 OBI1
CD6 PDZK1IP1 ATAD2B TUBB2A TUBB2B FRK FOXK2 FOXK1 MYO18A SEPHS1 NEDD4 KCNAB2 SCYL1 ZNF638 AKAP6 DOT1L KLF10 PLEKHO1 RPS11 PTGDR2 ARF3 ARF1 FYN EEF2K KCNQ5
PIMREG HERC1 CAMLG NCAPH2 INF2 PHLPP1 NFATC4 SNW1 RANGAP1 PNPO SH2D4B TICRR KLC2 SCRIB SLC18A2 COBLL1 ADCY5 KCNA5 EFCAB14 STOM SSX2IP CYTH3 FAT1 HOXA9 DVL3
JAK1 ARHGAP45 TAF2 PDCD6 F2R LRRFIP1 LRRFIP2 ARHGEF2 RHBDF2 PTPN6 CDC25B MIA3 STAB2 WDHD1 SNTA1 TUBB ATIC SYNM STT3B GRIN1 CDR2L CAVIN3 LMNA POLDIP3 DIDO1

Gene list: NEK9
NIMA-related kinase 9.  (NCBI Entrez Gene Database, 91754)
